# protein K11-linked deubiquitination

Organism: Candida dubliniensis CD36
Source: Gene Ontology annotations
Aspect: biological process
Evidence codes: IEA electronic annotation

A protein deubiquitination process in which a K11-linked ubiquitin chain, i.e. a polymer of ubiquitin formed by linkages between lysine residues at position 11 of the ubiquitin monomers, is removed from a protein.

Genes annotated directly (2):
- CD36_24100 (ubiquitin-specific protease): acts upstream of or within, IEA
- UBP13 (ubiquitin-specific protease): acts upstream of or within, IEA

Identifier: GO:0035871
Synonyms: protein K11-linked deubiquitinylation; protein K11-linked deubiquitylation
Parent terms: is a protein deubiquitination
